Category: Cell cycle: kinase
Species: Caenorhabditis elegans
Database: WormCat

Genes (24):
bub-1 cdc-5L cdc-7 cdk-1 cdk-11.1 cdk-11.2 cdk-12 cdk-14 cdk-2 cdk-4 cdk-5 cdkl-1 chkr-2 cks-1 kin-33 kin-34 plk-1 plk-3 txt-2 wee-1.1 wee-1.3 Y43D4A.6 Y43F4B.10 Y92H12BL.1
